Organism: Rattus norvegicus
Source: Gene Ontology annotations
Aspect: biological process
Evidence codes: ISO sequence orthology

Genes annotated directly (1):
- Phlda2 (pleckstrin homology-like domain, family A, member 2): acts upstream of or within, ISO

GO term: carbohydrate storage
The accumulation and maintenance in cells or tissues of carbohydrates, any of a group of organic compounds based of the general formula Cx(H2O)y.
Identifier: GO:0052576
Parent terms: is a carbohydrate localization; is a nutrient storage
